Phenotype: eurydendroid cell
Species: Danio rerio
Database: ZFIN single-gene phenotypes, by affected structure or process
Identifier: ZFA:0009153
Synonyms: eurydendroid cells
Parent terms: is a efferent neuron; part of valvula cerebelli
Aspect: zebrafish anatomy

Genes whose perturbation gives this phenotype (2):
- gle1 (GLE1 RNA export mediator): (absent) gle1<hi4161aTg/hi4161aTg> (TL) ZDB-PUB-160228-2
- reln (reelin): (inserted into granular layer corpus cerebelli) reln<nub23/nub23>; nkhspGFFDMC156AEt; nkuasgfp1aTg (AB) ZDB-PUB-190724-9
